Structure: intestine (part 4 of 4)
Species: Mus musculus
Database: Alliance of Genome Resources curated wild-type expression
Identifier: EMAPA:32874
Synonyms: bowel
Parent terms: part of alimentary system; part of gut
Child terms with annotated genes: large intestine (2487); small intestine (2737); intestine mesenchyme (154); intestine epithelium (410); crypt of lieberkuhn (90); intestine mucosa (248); intestine muscularis (41); intestine wall (420); intestine vascular element (8)
Aspect: anatomical structure
Further genes annotated only to more specific terms: 2631

Genes expressed here, continued:
- Prnp: (TS26, immunohistochemistry) PMID:19760599
- Prodh: (TS28, RT-PCR) PMID:14614146
- Prodh2: (TS22, RNA in situ) PMID:14681479
- Prox1: (TS23, immunohistochemistry) PMID:17576138; (TS22, immunohistochemistry) PMID:17576138; 2 more
- Prpf3 (pre-mRNA processing factor 3): (TS28, RT-PCR) PMID:21283520; (TS28, western) PMID:21283520; 1 more
- Prpf31: (TS28, RT-PCR) PMID:21283520; (TS23, RT-PCR) PMID:21283520
- Prpf4: (TS28, RT-PCR) PMID:21283520; (TS28, western) PMID:21283520; 1 more
- Prpf40a: (TS22, RNA in situ) PMID:14681479
- Prpf8 (pre-mRNA processing factor 8): (TS23, RT-PCR) PMID:21283520; (TS28, RT-PCR) PMID:21283520
- Prph: (TS21, immunohistochemistry) PMID:8657308; (TS23, RNA in situ) PMID:16632597
- Psap: (TS22, RNA in situ) PMID:14681479
- Psat1: (TS22, RNA in situ) PMID:14681479
- Psd: (TS28, northern) PMID:19494129
- Psmc3: (TS22, RNA in situ) PMID:14681479
- Psmd9: (TS28, RT-PCR) PMID:15939374
- Ptbp2: (TS22, RNA in situ) PMID:14681479
- Ptch1: (TS28, RT-PCR) PMID:9858693; (TS21, RT-PCR) PMID:26057579
- Ptch2: (TS21, RT-PCR) PMID:26057579; (TS28, RT-PCR) PMID:9858693
- Ptdss1: (TS22, RNA in situ) PMID:14681479
- Ptger4: (TS27, northern) PMID:9600059
- Ptges2: (TS22, RNA in situ) PMID:14681479
- Ptgis: (TS22, RNA in situ) PMID:14681479
- Ptgs1: (TS26, western) PMID:20236942; (TS22, RNA in situ) PMID:14681479
- Ptk6: (TS27, RNase protection) PMID:7838533; (TS28, RNase protection) PMID:7838533; 1 more
- Ptn: (TS26, RT-PCR) PMID:9325176; (TS28, RT-PCR) PMID:9325176
- Ptpn18: (TS23, RNA in situ) PMID:8977243
- Ptprd: (TS22, RNA in situ) PMID:14681479
- Ptprh (protein tyrosine phosphatase receptor type H): (TS27, western) PMID:19170756; (TS28, western) PMID:19170756; 1 more
- Ptprk: (TS28, northern) PMID:9510027
- Ptprm: (TS28, northern) PMID:9510027; (TS22, RNA in situ) PMID:14681479
- Ptpru: (TS22, RNA in situ) PMID:14681479
- Ptprv (protein tyrosine phosphatase receptor type V): (TS28, northern) PMID:15042706
- Pttg1ip: (TS22, RNA in situ) PMID:14681479
- Pum1: (TS24, RT-PCR) PMID:16009965; (TS28, RT-PCR) PMID:16009965; 1 more
- Pura: (TS22, RNA in situ) PMID:14681479
- Pygo2: (TS20, RNA in situ) PMID:15234002
- Qars1: (TS22, RNA in situ) PMID:14681479
- Qdpr: (TS22, RNA in situ) PMID:14681479
- Qrich1: (TS28, RT-PCR) PMID:30281152
- Qtrt1: (TS22, RNA in situ) PMID:14681479
- Rab17: (TS28, northern) PMID:8486736
- Rab1a (RAB1A, member RAS oncogene family): (TS23, knock-in reporter) PMID:35137917
- Rab5c: (TS28, northern) PMID:8486736
- Rad21: (TS22, RNA in situ) PMID:14681479
- Rad54b: (TS22, RNA in situ) PMID:14681479
- Rag2: (TS28, RT-PCR) PMID:9619371
- Rai1: (TS28, knock-in reporter) PMID:17517686
- Ranbp1: (TS28, RT-PCR) PMID:14614146
- Rangap1: (TS28, northern) PMID:8314081
- Rara: (TS28, northern) PMID:2544807; (TS22, RNA in situ) PMID:14681479
- Rarb: (TS21, RT-PCR) PMID:16971476; (TS18, RT-PCR) PMID:16971476; 2 more
- Rarg: (TS21, RT-PCR) PMID:16971476; (TS25, RT-PCR) PMID:16971476; 2 more
- Rars1: (TS22, RNA in situ) PMID:14681479
- Raver1: (TS28, northern) PMID:18061163; (TS28, western) PMID:18061163; 1 more
- Rax: (TS28, RT-PCR) PMID:15703187
- Rbbp4: (TS22, western) PMID:12376095; (TS24, RNA in situ) PMID:15226823
- Rbbp7: (TS22, western) PMID:12376095
- Rbm19: (TS22, RNA in situ) PMID:16027046; (TS21, RNA in situ) PMID:16027046
- Rbm24: (TS28, RT-PCR) PMID:25313962
- Rbm47 (RNA binding motif protein 47): (TS23, RNA in situ) PMID:16033648
- Rbm8a2: (TS23, RT-PCR) PMID:16009965; (TS28, RT-PCR) PMID:16009965; 1 more
- Rbms3: (TS28, RT-PCR) PMID:22372950
- Rbp2: (TS28, northern) PMID:9241280
- Rbpms: (TS28, knock-in reporter) PMID:40602408
- Rcan1: (TS22, RNA in situ) PMID:14681479
- Rdh10: (TS22, RNA in situ) PMID:14681479; (TS24, RNA in situ) PMID:17849458
- Rdh13 (retinol dehydrogenase 13 (all-trans and 9-cis)): (TS22, RNA in situ) PMID:14681479
- Rdh7: (TS28, RT-PCR) PMID:10876094
- Reg3b: (TS26, RNA in situ) PMID:21681751; (TS28, RNA in situ) PMID:21681751
- Reg3g: (TS28, RNA in situ) PMID:21681751
- Rela: (TS25, RT-PCR) PMID:11805150; (TS22, northern) PMID:10077625
- Relb: (TS22, northern) PMID:10077625
- Rer1: (TS28, western) PMID:30260951
- Ret: (TS23, RNA in situ) PMID:25839327; (TS23, RNA in situ) PMID:16632597; 6 more
- Rfx7: (TS22, RNA in situ) PMID:14681479
- Rgma: (TS28, RNA in situ) PMID:16032658
- Rgmb: (TS28, RNA in situ) PMID:16032658
- Rhobtb2: (TS21, RT-PCR) PMID:15567721
- Rimkla: (TS28, RT-PCR) PMID:21454531
- Rlim: (TS23, RNA in situ) PMID:10431247
- Rnaset2a: (TS22, RNA in situ) PMID:14681479
- Rnaset2b: (TS22, RNA in situ) PMID:14681479
- Rnf128: (TS22, RNA in situ) PMID:14681479
- Rnf149: (TS22, RNA in situ) PMID:14681479
- Rock1 (Rho-associated coiled-coil containing protein kinase 1): (TS28, RT-PCR) PMID:17606625
- Rock2: (TS28, RT-PCR) PMID:17606625
- Ror1: (TS22, RNA in situ) PMID:14681479
- Ror2: (TS22, RNA in situ) PMID:19785987; (TS22, immunohistochemistry) PMID:19785987
- Rora (RAR-related orphan receptor alpha): (TS18, RT-PCR) PMID:16971476; (TS23, RT-PCR) PMID:16971476; 2 more
- Rorc: (TS23, RT-PCR) PMID:16971476; (TS18, RT-PCR) PMID:16971476; 2 more
- Ros1: (TS25, RNase protection) PMID:1638975; (TS22, RNase protection) PMID:1638975; 5 more
- Rpl28 (ribosomal protein L28): (TS28, northern) PMID:7515017
- Rpl6: (TS28, northern) PMID:12031506
- Rpn1: (TS22, RNA in situ) PMID:14681479
- Rpn2: (TS22, RNA in situ) PMID:14681479
- Rpp14: (TS22, RNA in situ) PMID:14681479
- Rpp25: (TS22, RNA in situ) PMID:14681479
- Rps6: (TS28, RT-PCR) PMID:15939374
- Rras2: (TS24, knock-in reporter) PMID:22535521
- Rrbp1: (TS28, northern) PMID:11167022
- Rrm1 (ribonucleotide reductase M1): (TS22, RNA in situ) PMID:14681479
- Rrm2: (TS22, RNA in situ) PMID:14681479
- Rrm2b: (TS22, RNA in situ) PMID:14681479
- Rsl1d1: (TS28, northern) PMID:17158916
- Rtn2: (TS22, RNA in situ) PMID:14681479
- Rtn4r: (TS28, RT-PCR) PMID:14614146
- Runx1 (runt related transcription factor 1): (TS22, RNA in situ) PMID:14681479
- Runx1t1 (RUNX1 translocation partner 1): (TS22, RNA in situ) PMID:14681479
- Rxfp1 (relaxin/insulin-like family peptide receptor 1): (TS28, RT-PCR) PMID:15256493
- Rxfp2 (relaxin/insulin-like family peptide receptor 2): (TS28, RT-PCR) PMID:15256493
- Rxra: (TS25, RT-PCR) PMID:16971476; (TS21, RT-PCR) PMID:16971476; 4 more
- Rxrb: (TS25, RT-PCR) PMID:16971476; (TS21, RT-PCR) PMID:16971476; 2 more
- Ryk: (TS22, RNA in situ) PMID:14681479
- S100a10: (TS22, RNA in situ) PMID:14681479
- S100b: (TS24, immunohistochemistry) PMID:19679874; (TS22, RNA in situ) PMID:14681479
- S100g: (TS28, northern) PMID:9241280
- S1pr1: (TS28, northern) PMID:9931453
- S1pr2: (TS28, northern) PMID:9931453
- S1pr3: (TS28, northern) PMID:9931453; (TS22, RNA in situ) PMID:11443127
- Sapcd2: (TS20, RNA in situ) PMID:15567712
- Sars2: (TS22, RNA in situ) PMID:14681479
- Sat1: (TS22, RNA in situ) PMID:14681479
- Satb1: (TS22, RNA in situ) PMID:14681479
- Sbk1: (TS22, RNA in situ) PMID:14681479
- Scaf4: (TS22, RNA in situ) PMID:14681479
- Scarb1: (TS28, RT-PCR) PMID:15265030
- Scd2: (TS22, RNA in situ) PMID:14681479
- Scg3: (TS23, RNA in situ) PMID:16632597
- Scin: (TS28, western) PMID:9819354; (TS25, western) PMID:9819354; 1 more
- Scp2: (TS24, RNA in situ) PMID:15226823
- Scpep1: (TS28, western) PMID:16461364; (TS20, immunohistochemistry) PMID:16461364
- Sct: (TS24, immunohistochemistry) PMID:15661652; (TS22, immunohistochemistry) PMID:15661652
- Scx: (TS21, RT-PCR) PMID:16971476; (TS25, RT-PCR) PMID:16971476; 1 more
- Sdha: (TS22, RNA in situ) PMID:17626619; (TS22, RNA in situ) PMID:14681479
- Sdhb: (TS22, RNA in situ) PMID:17626619; (TS22, RNA in situ) PMID:14681479
- Sdhc: (TS22, RNA in situ) PMID:17626619; (TS22, RNA in situ) PMID:14681479
- Sdhd: (TS28, RT-PCR) PMID:15939374; (TS22, RNA in situ) PMID:17626619; 1 more
- Sdk1: (TS25, northern) PMID:15213259
- Sdk2: (TS25, northern) PMID:15213259
- Sec11a: (TS22, RNA in situ) PMID:14681479
- Selenop: (TS23, RNA in situ) PMID:18956332; (TS26, RNA in situ) PMID:18956332; 1 more
- Sem1: (TS24, RNA in situ) PMID:15226823; (TS22, RNA in situ) PMID:14681479
- Sema3a: (TS22, RNA in situ) PMID:14681479; (TS27, RNA in situ) PMID:25839327; 1 more
- Sema3c: (TS19, RT-PCR) PMID:29196262; (TS23, RT-PCR) PMID:29196262; 1 more
- Sema3d: (TS23, RT-PCR) PMID:29196262; (TS19, RT-PCR) PMID:29196262
- Sema3f: (TS25, RNA in situ) PMID:9875739
- Sema4g: (TS24, RNA in situ) PMID:15226823
- Sema5a: (TS22, RNA in situ) PMID:14681479
- Sephs2: (TS22, RNA in situ) PMID:14681479
- Septin5 (septin 5): (TS28, RT-PCR) PMID:14614146; (TS22, RNA in situ) PMID:14681479
- Septin7: (TS22, RNA in situ) PMID:14681479
- Serf2: (TS28, RT-PCR) PMID:37130781
- Serpinb3c: (TS28, RT-PCR) PMID:9828132
- Serpine1: (TS26, immunohistochemistry) PMID:23340304
- Serpine2: (TS24, RT-PCR) PMID:12713735
- Serpinf1 (serine (or cysteine) peptidase inhibitor, clade F, member 1): (TS22, RNA in situ) PMID:14681479
- Serpinh1: (TS28, RT-PCR) PMID:15121863
- Serpini1: (TS23, RNA in situ) PMID:16632597
- Set: (TS26, RNA in situ) PMID:10847589
- Setd5: (TS22, RNA in situ) PMID:14681479
- Setmar: (TS22, RNA in situ) PMID:14681479
- Sf3a3: (TS28, RT-PCR) PMID:21283520; (TS23, RT-PCR) PMID:21283520
- Sfmbt1: (TS28, northern) PMID:10806358
- Sfn: (TS22, RNA in situ) PMID:14681479
- Sfpq (splicing factor proline/glutamine rich (polypyrimidine tract binding protein associated)): (TS28, immunohistochemistry) PMID:22718948; (TS28, RT-PCR) PMID:22718948
- Sfrp1: (TS21, RT-PCR) PMID:15809042; (TS22, RNA in situ) PMID:14681479
- Sfrp2: (TS21, RT-PCR) PMID:15809042
- Sfrp5: (TS22, RNA in situ) PMID:14681479
- Sfta3: (TS28, RT-PCR) PMID:24939938; (TS20, RT-PCR) PMID:24939938
- Sgk1: (TS24, RNA in situ) PMID:11335130
- Sgk3: (TS22, RNA in situ) PMID:14681479
- Sgpl1 (sphingosine phosphate lyase 1): (TS26, immunohistochemistry) PMID:23041657; (TS23, immunohistochemistry) PMID:23041657
- Sh3bgr (SH3-binding domain glutamic acid-rich protein): (TS22, RNA in situ) PMID:14681479; (TS23, RNA in situ) PMID:10640719
- Sh3gl2 (SH3-domain GRB2-like 2): (TS20, RNA in situ) PMID:10816441; (TS22, RNA in situ) PMID:10816441
- Sh3gl3: (TS20, RNA in situ) PMID:10816441; (TS22, RNA in situ) PMID:10816441
- Shc4 (SHC (Src homology 2 domain containing) family, member 4): (TS24, RNA in situ) PMID:22948967
- Shh: (TS22, RNA in situ) PMID:14681479; (TS28, RT-PCR) PMID:9858693; 1 more
- Siah1b: (TS22, RNA in situ) PMID:14681479
- Sigmar1: (TS28, northern) PMID:14622179
- Sis: (TS24, RT-PCR) PMID:24680895
- Six2: (TS22, RNA in situ) PMID:14681479
- Six3: (TS28, RT-PCR) PMID:15703187
- Six3os1: (TS28, RT-PCR) PMID:15703187
- Six5: (TS22, RNA in situ) PMID:14681479
- Six6: (TS28, RT-PCR) PMID:15703187
- Sla: (TS22, RNA in situ) PMID:14681479; (TS22, RNA in situ) PMID:17953485
- Slc11a2: (TS26, immunohistochemistry) PMID:16936804; (TS27, western) PMID:16936804; 1 more
- Slc12a2: (TS22, RNA in situ) PMID:16814616; (TS24, RNA in situ) PMID:16814616
- Slc13a1: (TS22, RNA in situ) PMID:14681479
- Slc16a1: (TS22, RNA in situ) PMID:14681479
- Slc17a4: (TS22, RNA in situ) PMID:14681479
- Slc18a2: (TS22, RNA in situ) PMID:14681479
- Slc19a1: (TS22, RNA in situ) PMID:14681479
- Slc20a1: (TS22, RNA in situ) PMID:14681479
- Slc22a1: (TS28, northern) PMID:8854860
- Slc22a17: (TS22, RNA in situ) PMID:14681479
- Slc25a1: (TS28, RT-PCR) PMID:14614146
- Slc25a3: (TS28, RT-PCR) PMID:25313962; (TS22, RNA in situ) PMID:14681479
- Slc25a4: (TS28, northern) PMID:9207786
- Slc25a5: (TS24, RNA in situ) PMID:15226823; (TS28, northern) PMID:9207786
- Slc26a7: (TS22, RNA in situ) PMID:14681479
- Slc2a8: (TS28, northern) PMID:10860996
- Slc31a1: (TS26, RNA in situ) PMID:11391004; (TS24, RNA in situ) PMID:11391004; 1 more
- Slc35b2: (TS24, RNA in situ) PMID:15226823
- Slc35f2: (TS22, RNA in situ) PMID:14681479
- Slc37a4: (TS22, RNA in situ) PMID:14681479
- Slc38a1: (TS28, RT-PCR) PMID:31570606
- Slc38a10 (solute carrier family 38, member 10): (TS22, RNA in situ) PMID:14681479
- Slc38a2: (TS28, RT-PCR) PMID:31570606
- Slc38a4: (TS23, RT-PCR) PMID:11820791
- Slc39a1: (TS21, northern) PMID:16682017; (TS28, northern) PMID:16682017; 7 more
- Slc39a14: (TS28, northern) PMID:16652366
- Slc39a3: (TS28, northern) PMID:16652366
- Slc39a4: (TS22, RNA in situ) PMID:14681479; (TS28, northern) PMID:16652366; 4 more
- Slc39a5: (TS28, northern) PMID:16682017; (TS28, northern) PMID:16652366; 4 more
- Slc39a7: (TS28, northern) PMID:16652366
- Slc39a8: (TS28, northern) PMID:16652366
- Slc3a2: (TS20, knock-in reporter) PMID:21711689; (TS28, northern) PMID:21711689; 2 more
- Slc45a3: (TS22, RNA in situ) PMID:14681479
- Slc4a10: (TS26, RNA in situ) PMID:15567717; (TS22, RNA in situ) PMID:15567717
- Slc4a8: (TS22, RNA in situ) PMID:14681479
- Slc52a3: (TS28, knock-in reporter) PMID:26976849; (TS28, RT-PCR) PMID:26976849; 1 more
- Slc5a1 (solute carrier family 5 (sodium/glucose cotransporter), member 1): (TS22, RNA in situ) PMID:14681479
- Slc5a3: (TS22, RNA in situ) PMID:14681479
- Slc61a1: (TS28, RT-PCR) PMID:27272503
- Slc67a1: (TS28, northern) PMID:9499412; (TS22, northern) PMID:9499412
- Slc6a8: (TS22, RNA in situ) PMID:14681479
- Slc7a1: (TS28, RT-PCR) PMID:9334265
- Slc7a2 (solute carrier family 7 (cationic amino acid transporter, y+ system), member 2): (TS28, RT-PCR) PMID:9334265
- Slc7a3: (TS28, RT-PCR) PMID:36528691
- Slc7a7: (TS28, northern) PMID:9878049
- Slc7a8: (TS24, RNA in situ) PMID:10610726
- Slc8a1: (TS22, RNA in situ) PMID:14681479
- Slco5a1: (TS28, RT-PCR) PMID:19043588
- Slit2: (TS22, RNA in situ) PMID:14681479
- Slit3: (TS20, RNA in situ) PMID:10349621
- Smad1: (TS22, RNA in situ) PMID:14681479
- Smarca4: (TS22, RNA in situ) PMID:14681479
- Smarca5: (TS22, RNA in situ) PMID:14681479
- Smarcad1: (TS20, RNA in situ) PMID:1283314
- Smarcc1: (TS24, RNA in situ) PMID:11604513
- Smc1a: (TS22, RNA in situ) PMID:14681479
- Smc2: (TS22, RNA in situ) PMID:14681479
- Smc4: (TS22, RNA in situ) PMID:14681479
- Smim11: (TS22, RNA in situ) PMID:14681479
- Smn1: (TS28, RT-PCR) PMID:9434164
- Smo: (TS21, RT-PCR) PMID:26057579
- Smpd2: (TS22, RNA in situ) PMID:14681479
- Smpd3: (TS22, RNA in situ) PMID:14681479
- Smpx: (TS22, RNA in situ) PMID:14681479
- Smu1: (TS24, RNA in situ) PMID:15226823
- Sncg: (TS23, RNA in situ) PMID:16632597
- Snhg5: (TS20, RT-PCR) PMID:24939938; (TS28, RT-PCR) PMID:41507385; 1 more
- Snrnp70: (TS23, RT-PCR) PMID:21283520; (TS28, RT-PCR) PMID:21283520
- Snw1: (TS22, RNA in situ) PMID:14681479
- Soat1 (sterol O-acyltransferase 1): (TS22, RNA in situ) PMID:14681479
- Sod1: (TS23, northern) PMID:8165054; (TS22, RNA in situ) PMID:17786570; 6 more
- Sod3: (TS23, RNA in situ) PMID:21156216; (TS21, RNA in situ) PMID:21156216; 1 more
- Son: (TS22, RNA in situ) PMID:14681479
- Sord: (TS22, RNA in situ) PMID:14681479
- Sos1: (TS28, northern) PMID:1631150
- Sos2: (TS28, northern) PMID:1631150
- Sostdc1: (TS28, knock-in reporter) PMID:23994639
- Sox10: (TS27, northern) PMID:9560246; (TS19, RNA in situ) PMID:22215812; 2 more
- Sox11: (TS22, RNA in situ) PMID:14681479
- Sox13: (TS26, RT-PCR) PMID:35874829
- Sox2: (TS23, RNA in situ) PMID:16632597; (TS28, RNA in situ) PMID:16632597; 1 more
- Sox4: (TS22, RNA in situ) PMID:14681479
- Sox5 (SRY (sex determining region Y)-box 5): (TS22, RNA in situ) PMID:14681479; (TS27, northern) PMID:9755172
- Sox6: (TS27, northern) PMID:9755172
- Sox9: (TS24, RT-PCR) PMID:24680895; (TS24, RNA in situ) PMID:9119111; 2 more
- Sp4: (TS21, RNA in situ) PMID:8660867
- Spag5: (TS22, RNA in situ) PMID:14681479; (TS22, RNA in situ) PMID:23351521; 1 more
- Sparc: (TS28, northern) PMID:3384223
- Spast: (TS22, RNA in situ) PMID:14681479
- Spcs1: (TS22, RNA in situ) PMID:14681479
- Spcs2: (TS22, RNA in situ) PMID:14681479
- Spdef: (TS25, RT-PCR) PMID:16971476; (TS22, RNA in situ) PMID:14681479
- Sphk2: (TS22, RNA in situ) PMID:14681479
- Spi1: (TS22, RNA in situ) PMID:14681479
- Spink1 (serine peptidase inhibitor, Kazal type 1): (TS19, knock-in reporter) PMID:18386042; (TS19, RNA in situ) PMID:18386042; 3 more
- Spire2: (TS25, RNA in situ) PMID:20723621
- Sprr1a: (TS22, RNA in situ) PMID:14681479
- Sptlc2 (serine palmitoyltransferase, long chain base subunit 2): (TS22, RNA in situ) PMID:14681479
- Srebf1: (TS22, RNA in situ) PMID:14681479
- Srgap3: (TS22, RNA in situ) PMID:14681479
- Srm: (TS22, RNA in situ) PMID:14681479
- Srpk1: (TS22, RNA in situ) PMID:14681479
- Srsf2: (TS28, northern) PMID:11101696
- Sst (somatostatin): (TS24, RT-PCR) PMID:24680895
- St3gal5: (TS23, RNA in situ) PMID:11059835; (TS18, RNA in situ) PMID:11059835
- St6gal1: (TS22, RNA in situ) PMID:14681479
- St6galnac4: (TS22, RNA in situ) PMID:14681479
- St6galnac5: (TS22, RNA in situ) PMID:14681479
- St8sia1: (TS22, RNA in situ) PMID:14681479
- St8sia2: (TS20, RNA in situ) PMID:9499389
- St8sia4: (TS20, RNA in situ) PMID:9499389
- Stam2 (signal transducing adaptor molecule (SH3 domain and ITAM motif) 2): (TS24, RNA in situ) PMID:22143071
- Stau1: (TS23, immunohistochemistry) PMID:16009965; (TS28, RT-PCR) PMID:16009965; 2 more
- Stc1: (TS28, northern) PMID:11897801
- Stip1: (TS26, immunohistochemistry) PMID:19760599
- Stk17b: (TS28, RNA in situ) PMID:16517594
- Stk25: (TS22, RNA in situ) PMID:14681479
- Stk26: (TS22, RNA in situ) PMID:14681479
- Stmn2: (TS23, RNA in situ) PMID:16632597
- Stmn3: (TS22, RNA in situ) PMID:14681479; (TS23, RNA in situ) PMID:16632597
- Stmn4: (TS22, RNA in situ) PMID:14681479
- Sts: (TS24, RNA in situ) PMID:9348204; (TS26, RNase protection) PMID:9348204
- Stx2: (TS25, western) PMID:1581962
- Sucla2: (TS22, RNA in situ) PMID:14681479; (TS22, RNA in situ) PMID:17626619
- Suclg1: (TS22, RNA in situ) PMID:14681479; (TS22, RNA in situ) PMID:17626619
- Suclg2: (TS22, RNA in situ) PMID:17626619; (TS22, RNA in situ) PMID:14681479
- Sulf1: (TS26, RT-PCR) PMID:35874829
- Suox: (TS22, RNA in situ) PMID:14681479
- Supt16: (TS22, RNA in situ) PMID:14681479
- Suv39h1: (TS22, RNA in situ) PMID:14681479; (TS28, northern) PMID:11094092
- Suv39h2 (suppressor of variegation 3-9 2): (TS28, northern) PMID:11094092; (TS22, RNA in situ) PMID:14681479
- Sv2a: (TS22, RNA in situ) PMID:14681479
- Sv2b: (TS22, RNA in situ) PMID:14681479
- Sv2c: (TS22, RNA in situ) PMID:14681479
- Svop (SV2 related protein): (TS22, RNA in situ) PMID:14681479
- Sycp3: (TS22, RT-PCR) PMID:16850184
- Syna: (TS28, RT-PCR) PMID:28679758
- Syncrip: (TS22, RNA in situ) PMID:14681479
- Syne2: (TS22, RNA in situ) PMID:14681479
- Synj2: (TS22, RNA in situ) PMID:14681479
- Synm: (TS28, immunohistochemistry) PMID:15265691; (TS27, immunohistochemistry) PMID:15265691; 2 more
- Syt1: (TS22, RNA in situ) PMID:14681479
- Syt11: (TS23, RNA in situ) PMID:16632597; (TS22, RNA in situ) PMID:14681479
- Syt13: (TS22, RNA in situ) PMID:14681479
- Syt4 (synaptotagmin IV): (TS22, RNA in situ) PMID:14681479
- Syt5: (TS22, RNA in situ) PMID:14681479
- Syt7: (TS22, RNA in situ) PMID:14681479
- Tacc3: (TS21, RNA in situ) PMID:11025203
- Taf1d: (TS22, RNA in situ) PMID:14681479
- Tagln: (TS25, RT-PCR) PMID:26057579; (TS28, knock-in reporter) PMID:20428474; 3 more
- Tagln3: (TS23, RNA in situ) PMID:16632597
- Tal1: (TS21, immunohistochemistry) PMID:8118024; (TS22, RNA in situ) PMID:26930384; 1 more
- Taldo1: (TS22, RNA in situ) PMID:14681479
- Tango2: (TS28, RT-PCR) PMID:14614146
- Tars1: (TS22, RNA in situ) PMID:14681479
- Tbk1: (TS22, RNA in situ) PMID:14681479
- Tbx1: (TS28, RT-PCR) PMID:14614146
- Tbx3: (TS23, RNA in situ) PMID:16632597
- Tbx3os1: (TS28, RT-PCR) PMID:29716997
- Tcf19: (TS28, RT-PCR) PMID:23860123
- Tcf20: (TS25, RT-PCR) PMID:16971476; (TS23, RT-PCR) PMID:16971476; 2 more
- Tcf21: (TS28, northern) PMID:9545526; (TS22, RNA in situ) PMID:9507058; 5 more
- Tcf25: (TS22, RNA in situ) PMID:12107429
- Tcf4: (TS22, RNA in situ) PMID:14681479
- Tcf7: (TS22, RNA in situ) PMID:14681479
- Tcf7l1: (TS22, RNA in situ) PMID:26930384; (TS22, RNA in situ) PMID:14681479
- Tcf7l2: (TS22, RNA in situ) PMID:17953485; (TS22, RNA in situ) PMID:14681479; 2 more
- Tcirg1: (TS28, northern) PMID:11393791
- Tcra: (TS28, RT-PCR) PMID:2052354
- Tcrd: (TS22, RT-PCR) PMID:7614980; (TS28, RT-PCR) PMID:2052354
- Tdg: (TS22, RNA in situ) PMID:9794235
- Tdh: (TS22, RNA in situ) PMID:14681479
- Tdp2: (TS23, RNA in situ) PMID:10764746
- Tdrd12: (TS28, northern) PMID:12787504
- Tead2: (TS28, northern) PMID:9502435
- Tead3: (TS28, northern) PMID:9502435; (TS28, northern) PMID:8920920
- Tead4: (TS28, northern) PMID:8920920; (TS28, RT-PCR) PMID:17913785
- Tec: (TS28, RNase protection) PMID:10343129
- Tecr: (TS22, RNA in situ) PMID:14681479
- Tek: (TS28, northern) PMID:1282811
- Tenm1: (TS22, RNA in situ) PMID:14681479
- Tenm3: (TS22, RNA in situ) PMID:14681479
- Tert: (TS28, RNase protection) PMID:9582020; (TS27, RNase protection) PMID:9582020
- Tesk2 (testis-specific kinase 2): (TS22, RNA in situ) PMID:14681479
- Tfdp1: (TS23, western) PMID:15282318
- Tfdp2: (TS23, western) PMID:15282318
- Tff1: (TS22, RNA in situ) PMID:14681479
- Tff2: (TS28, RT-PCR) PMID:15121863
- Tff3: (TS28, immunohistochemistry) PMID:22818426; (TS22, RNA in situ) PMID:14681479; 1 more
- Tgfb1: (TS19, immunohistochemistry) PMID:9724050; (TS20, immunohistochemistry) PMID:9724050; 3 more
- Tgfb2: (TS25, immunohistochemistry) PMID:1955457; (TS23, immunohistochemistry) PMID:1955457; 1 more
- Tgfb3: (TS25, immunohistochemistry) PMID:1955457
- Tgfbi: (TS25, RNA in situ) PMID:12963107; (TS20, RNA in situ) PMID:12963107; 5 more
- Tgfbr1: (TS22, RNA in situ) PMID:14681479
- Tgfbr2: (TS28, RNase protection) PMID:8541216; (TS28, RT-PCR) PMID:7957954; 1 more
- Tgif1: (TS23, RNA in situ) PMID:8901052
- Tgif2 (TGFB-induced factor homeobox 2): (TS23, RNA in situ) PMID:15749073; (TS20, RNA in situ) PMID:15749073
- Tgm3: (TS28, RT-PCR) PMID:15740639
- Thbd: (TS25, immunohistochemistry) PMID:28306049
- Thbs3: (TS26, RNA in situ) PMID:8288588; (TS22, RNA in situ) PMID:8288588; 1 more
- Thra: (TS22, RNA in situ) PMID:14681479
- Timp1: (TS28, northern) PMID:11052264
- Timp2: (TS28, northern) PMID:11052264
- Timp3: (TS28, northern) PMID:11052264
- Tjp3 (tight junction protein 3): (TS28, western) PMID:18172007
- Tk1: (TS28, northern) PMID:9052931
- Tkt: (TS22, RNA in situ) PMID:14681479
- Tle1: (TS22, RNA in situ) PMID:14681479
- Tle3 (transducin-like enhancer of split 3): (TS22, RNA in situ) PMID:14681479
- Tle5: (TS22, RNA in situ) PMID:14681479
- Tlr4: (TS22, RT-PCR) PMID:19109197; (TS27, RT-PCR) PMID:19109197; 2 more
- Tlr9: (TS26, RT-PCR) PMID:19109197; (TS27, RT-PCR) PMID:19109197; 2 more
- Tlx2: (TS22, RNA in situ) PMID:14681479
- Tm4sf4: (TS23, RNA in situ) PMID:21750032; (TS26, RT-PCR) PMID:21750032
- Tmeff1: (TS22, RNA in situ) PMID:14681479
- Tmeff2: (TS23, RNA in situ) PMID:16632597; (TS28, knock-in reporter) PMID:22828515
- Tmem114: (TS28, RT-PCR) PMID:21276448
- Tmem176b: (TS28, northern) PMID:16814752; (TS22, RNA in situ) PMID:14681479
- Tmem204: (TS28, RT-PCR) PMID:20439428
- Tmem235: (TS28, RT-PCR) PMID:21276448
- Tmem50b: (TS22, RNA in situ) PMID:14681479
- Tmem54: (TS22, RNA in situ) PMID:14681479
- Tmem61: (TS28, RT-PCR) PMID:29716997
- Tmod3: (TS22, RNA in situ) PMID:14681479
- Tmpo (thymopoietin): (TS22, RNA in situ) PMID:14681479
- Tmprss6: (TS28, RT-PCR) PMID:12744720
- Tmtc3: (TS20, knock-in reporter) PMID:21956870
- Tnc (tenascin C): (TS26, western) PMID:2461951; (TS28, western) PMID:2461951; 6 more
- Tnf: (TS22, RT-PCR) PMID:10077625
- Tnfrsf11b: (TS28, northern) PMID:9108485
- Tnfrsf12a: (TS27, northern) PMID:10551889; (TS28, northern) PMID:10551889
- Tnfrsf1a: (TS22, RT-PCR) PMID:10077625; (TS25, RT-PCR) PMID:11805150
- Tnfrsf1b: (TS22, RT-PCR) PMID:10077625
- Tnfrsf23: (TS28, northern) PMID:12102730
- Tnrc6a: (TS22, RNA in situ) PMID:14681479
- Tom1: (TS25, RNA in situ) PMID:10329004
- Tomm70a: (TS26, western) PMID:40025034; (TS22, RNA in situ) PMID:14681479
- Top2a: (TS22, RNA in situ) PMID:14681479
- Tor1a: (TS27, western) PMID:16364897
- Tph1: (TS23, RNA in situ) PMID:17182745
- Tpi1: (TS28, northern) PMID:2891503; (TS22, RNA in situ) PMID:17626619; 1 more
- Tprg1: (TS28, RT-PCR) PMID:18256694
- Tprg1l: (TS28, RT-PCR) PMID:18256694
- Traf4: (TS22, RNA in situ) PMID:14681479; (TS24, RNA in situ) PMID:9507120
- Trappc10: (TS22, RNA in situ) PMID:14681479
- Trib2: (TS22, RNA in situ) PMID:14681479
- Trim24 (tripartite motif-containing 24): (TS26, RNA in situ) PMID:10525195
- Trim25 (tripartite motif-containing 25): (TS22, RNA in situ) PMID:14681479
- Trip13: (TS22, RNA in situ) PMID:14681479
- Trit1: (TS22, RNA in situ) PMID:14681479
- Trmt1l (tRNA methyltransferase 1 like): (TS28, RT-PCR) PMID:17198746
- Trmt2a: (TS28, RT-PCR) PMID:14614146
- Trp53: (TS22, RNA in situ) PMID:9651526
- Trp53bp2: (TS22, RNA in situ) PMID:14681479
- Trp53inp1: (TS22, RNA in situ) PMID:14681479
- Trp63 (transformation related protein 63): (TS28, RT-PCR) PMID:18256694
- Trpm2: (TS22, RNA in situ) PMID:14681479
- Tsc22d1: (TS22, RNA in situ) PMID:14681479
- Tspo: (TS22, RNA in situ) PMID:14681479
- Tspyl2: (TS24, immunohistochemistry) PMID:12619135; (TS23, immunohistochemistry) PMID:12619135; 3 more
- Tssc4: (TS27, RT-PCR) PMID:10915772
- Tst: (TS22, RNA in situ) PMID:14681479
- Ttc3: (TS22, RNA in situ) PMID:10473140; (TS22, RNA in situ) PMID:14681479
- Ttc36: (TS28, RT-PCR) PMID:27826126
- Ttc9: (TS26, western) PMID:22917536
- Ttpa: (TS28, RT-PCR) PMID:15939374
- Ttyh1: (TS22, RNA in situ) PMID:14681479; (TS22, RNA in situ) PMID:17953485
- Tuba3a (tubulin, alpha 3A): (TS28, RT-PCR) PMID:34326397
- Tuba3b: (TS28, RT-PCR) PMID:34326397
- Tubb3: (TS23, RNA in situ) PMID:16632597; (TS20, immunohistochemistry) PMID:17652350; 1 more
- Tubb4a: (TS22, RNA in situ) PMID:14681479
- Tubb5: (TS24, RNA in situ) PMID:15226823
- Twf1: (TS22, RNA in situ) PMID:14681479
- Txndc12: (TS22, RNA in situ) PMID:14681479
- Txnip: (TS22, RNA in situ) PMID:14681479
- Txnrd1 (thioredoxin reductase 1): (TS22, RNA in situ) PMID:14681479
- Txnrd2: (TS28, RT-PCR) PMID:14614146
- Tyms (thymidylate synthase): (TS22, RNA in situ) PMID:14681479
- Tyro3: (TS22, RNase protection) PMID:7857657
- Ubb (ubiquitin B): (TS28, RT-PCR) PMID:15265030
- Ube2k: (TS22, RNA in situ) PMID:14681479
- Ube3b: (TS22, RNA in situ) PMID:14681479
- Ube3c: (TS22, RNA in situ) PMID:14681479
- Ube4b: (TS22, RNA in situ) PMID:14681479
- Ubr4: (TS22, RNA in situ) PMID:14681479
- Uchl1: (TS22, immunohistochemistry) PMID:19914172; (TS20, immunohistochemistry) PMID:19914172; 2 more
- Ufd1: (TS28, RT-PCR) PMID:14614146
- Ugt1a6a: (TS22, RNA in situ) PMID:14681479
- Ugt1a6b: (TS22, RNA in situ) PMID:14681479
- Ugt2b34: (TS22, RNA in situ) PMID:14681479
- Uqcr10: (TS22, RNA in situ) PMID:14681479
- Uqcr11: (TS22, RNA in situ) PMID:14681479
- Uqcrb: (TS22, RNA in situ) PMID:14681479
- Uqcrc1: (TS22, RNA in situ) PMID:14681479
- Uqcrc2: (TS22, RNA in situ) PMID:14681479
- Uqcrh: (TS22, RNA in situ) PMID:14681479
- Usp16: (TS22, RNA in situ) PMID:14681479
- Usp22: (TS20, knock-in reporter) PMID:30718289
- Usp25: (TS28, RT-PCR) PMID:25313962
- Usp48: (TS26, immunohistochemistry) PMID:25575566
- Vamp2: (TS22, RNA in situ) PMID:14681479
- Vars1: (TS22, RNA in situ) PMID:14681479
- Vars2: (TS22, RNA in situ) PMID:14681479
- Vax2: (TS28, RT-PCR) PMID:15703187
- Vbp1: (TS20, RNA in situ) PMID:9931330
- Vcl: (TS28, western) PMID:12133899; (TS28, western) PMID:18061163; 1 more
- Vcp (valosin containing protein): (TS28, western) PMID:30476006; (TS28, RT-PCR) PMID:30476006
- Vdac1: (TS26, western) PMID:40025034
- Vdac2: (TS22, RNA in situ) PMID:14681479
- Vdr: (TS25, RT-PCR) PMID:16971476; (TS21, RT-PCR) PMID:16971476; 4 more
- Vegfa: (TS22, knock-in reporter) PMID:10433823
- Vhl: (TS21, RNA in situ) PMID:8521303; (TS24, RNA in situ) PMID:8521303
- Vil1: (TS25, RT-PCR) PMID:15060137; (TS23, RT-PCR) PMID:15060137; 1 more
- Vim: (TS28, western) PMID:24142690; (TS22, RNA in situ) PMID:14681479
- Vip: (TS22, RNA in situ) PMID:14681479; (TS24, RNA in situ) PMID:8627335; 2 more
- Vps26c: (TS22, RNA in situ) PMID:14681479
- Vtn: (TS26, immunohistochemistry) PMID:19760599
- Vwa2: (TS27, RT-PCR) PMID:14506275; (TS28, RT-PCR) PMID:14506275
- Vwc2: (TS28, RT-PCR) PMID:17400546
- Wasf1: (TS26, western) PMID:30687000; (TS20, knock-in reporter) PMID:12716942; 4 more
- Wdhd1: (TS28, RT-PCR) PMID:33716172
- Wls: (TS22, RNA in situ) PMID:20549736; (TS21, immunohistochemistry) PMID:20549736; 2 more
- Wnk1: (TS22, RNA in situ) PMID:14681479
- Wnt4: (TS26, RT-PCR) PMID:35874829
- Wnt5a: (TS24, RNA in situ) PMID:19577771
- Wnt6: (TS22, RNA in situ) PMID:14681479
- Wnt9b (WNT family member 9B): (TS28, northern) PMID:12573259
- Wt1: (TS22, RNA in situ) PMID:14681479
- Wtip: (TS22, RNA in situ) PMID:19785987; (TS22, immunohistochemistry) PMID:19785987
- Xbp1: (TS26, northern) PMID:7693055
- Xpo1: (TS22, RNA in situ) PMID:14681479
- Yars1: (TS22, RNA in situ) PMID:14681479
- Yars2: (TS22, RNA in situ) PMID:14681479
- Ybx2: (TS28, northern) PMID:11566752
- Yes1: (TS28, northern) PMID:8570184
- Ypel5: (TS24, RNA in situ) PMID:15226823
- Ythdc1: (TS26, RT-PCR) PMID:35874829
- Ythdc2: (TS26, RT-PCR) PMID:35874829
- Ythdf1: (TS26, RT-PCR) PMID:35874829
- Ythdf2: (TS26, RT-PCR) PMID:35874829
- Ythdf3: (TS26, RT-PCR) PMID:35874829
- Ywhae: (TS22, RNA in situ) PMID:14681479
- Ywhag: (TS22, RNA in situ) PMID:14681479
- Ywhah: (TS22, RNA in situ) PMID:14681479
- Yy2: (TS28, RT-PCR) PMID:27791185
- Zbtb16: (TS22, RNA in situ) PMID:14681479
- Zdbf2linc: (TS23, RT-PCR) PMID:23764515
- Zdhhc8: (TS28, RT-PCR) PMID:14614146
- Zeb1: (TS26, immunohistochemistry) PMID:23340304
- Zeb2: (TS19, RT-PCR) PMID:29196262; (TS22, RNA in situ) PMID:14681479; 1 more
- Zfand5: (TS22, RNA in situ) PMID:14681479
- Zfhx2: (TS28, northern) PMID:16257534; (TS28, RT-PCR) PMID:23300874
- Zfhx3: (TS28, RT-PCR) PMID:23300874
- Zfhx4: (TS28, RT-PCR) PMID:23300874
- Zfp106 (zinc finger protein 106): (TS20, RNA in situ) PMID:27418600; (TS22, RNA in situ) PMID:27418600; 3 more
- Zfp157: (TS24, knock-in reporter) PMID:23315963
- Zfp276: (TS28, RT-PCR) PMID:10936049; (TS28, northern) PMID:10936049
- Zfp358: (TS22, RNA in situ) PMID:14681479
- Zfp469: (TS28, RT-PCR) PMID:29716997
- Zfp503: (TS22, RNA in situ) PMID:14681479
- Zfp516: (TS22, RNA in situ) PMID:14681479
- Zfp52: (TS25, RT-PCR) PMID:16971476; (TS28, RT-PCR) PMID:16971476; 1 more
- Zfp57: (TS24, RNA in situ) PMID:15226823
- Zfp62: (TS21, RT-PCR) PMID:16971476; (TS25, RT-PCR) PMID:16971476; 1 more
- Zfp788: (TS22, RNA in situ) PMID:14681479
- Zfpm1: (TS22, RNA in situ) PMID:14681479
- Zfpm2: (TS28, RT-PCR) PMID:17445768
- Zhx3: (TS22, RNA in situ) PMID:14681479
- Znhit2: (TS25, RNA in situ) PMID:10602999
